# regulation of penile erection

Organism: Mus musculus
Source: miEAA, miRPathDB GO Biological process mature

microRNAs (2):
mmu-miR-664-3p, mmu-miR-503-5p
